very-low-density lipoprotein particle clearance
Macaca mulatta, Gene Ontology annotations

The process in which a very-low-density lipoprotein particle is removed from the blood via receptor-mediated endocytosis and its constituent parts degraded.

Identifier: GO:0034447
Synonyms: VLDL clearance
Parent terms: is a plasma lipoprotein particle clearance
Aspect: biological process
Evidence codes: IBA biological aspect of ancestor; IEA electronic annotation; ISS sequence or structural similarity

Genes annotated directly (6):
- APOA5 (apolipoprotein A5): involved in, IEA
- APOC1 (apolipoprotein C1): involved in, IBA; IEA
- APOC1A: involved in, IBA
- APOE (apolipoprotein E): involved in, IEA; ISS
- LPL (lipoprotein lipase): involved in, IEA
- VLDLR (very low density lipoprotein receptor): involved in, IEA
